Organism: Candida tropicalis MYA-3404
Source: Gene Ontology annotations
Aspect: molecular function
Evidence codes: IEA electronic annotation

Genes annotated directly (1):
- HEM1: enables, IEA

GO term: 5-aminolevulinate synthase activity
Catalysis of the reaction: glycine + H+ + succinyl-CoA = 5-aminolevulinate + CO2 + CoA.
Identifier: GO:0003870
Parent terms: is a N-succinyltransferase activity
